15-hydroxyprostaglandin dehydrogenase (NAD+) activity
Mus musculus, Gene Ontology annotations

Catalysis of the reaction: (5Z,13E)-(15S)-11-alpha,15-dihydroxy-9-oxoprost-13-enoate + NAD+ = (5Z,13E)-11-alpha-hydroxy-9,15-dioxoprost-13-enoate + NADH + H+.

Identifier: GO:0016404
Parent terms: is a oxidoreductase activity, acting on the CH-OH group of donors, NAD or NADP as acceptor
Aspect: molecular function
Evidence codes: IBA biological aspect of ancestor; IDA direct assay; IEA electronic annotation; ISO sequence orthology; ISS sequence or structural similarity

Genes annotated directly (1):
- Hpgd (hydroxyprostaglandin dehydrogenase 15 (NAD)): enables, IDA PMID:15542609; IEA; ISS; IBA; 1 more
